ichthyosis vulgaris
Rattus norvegicus, Alliance of Genome Resources disease annotations

An ichthyosis that has material basis in heterozygous mutation in the filaggrin gene (FLG) on chromosome 1q21 and is characterized by dead skin cells accumulate in thick, dry scales on your skin's surface.

Identifier: DOID:1702
Synonyms: ichthyosis simplex; ichthyosis simplices
Parent terms: is a autosomal dominant disease; is a ichthyosis; is a Genetic Skin Diseases
Evidence codes: IEA electronic annotation

Associated genes (2):
- Flg (filaggrin): implicated via orthology, IEA based on FLG (Hsa)
- Lbr (lamin B receptor): implicated via orthology, IEA based on Lbr (Mmu)
